Organism: Schizosaccharomyces pombe
Source: PomBase single-locus phenotype annotations

Genes whose perturbation gives this phenotype (4):
- cdc20 (DNA polymerase epsilon catalytic subunit Cdc20): cdc20-P7 (unknown, transcript expression level) PMID:21725325
- chp1 (heterochromatin (HP1) family chromodomain protein Chp1): chp1-V24R (amino_acid_mutation, Not assayed or wild type, reporter gene assay) PMID:19362535
- dcr1 (dicer): dcr1delta (deletion, transcript expression level) PMID:21725325
- rrp6 (exosome 3'-5' exoribonuclease subunit Rrp6): rrp6delta (deletion, reporter gene assay) PMID:17512405

Further genes annotated to more specific terms (77):
stc1, spf1, cid16, slm9, lid2, swd1, cid14, hht3, rad51, set1, rrp1, rix1, clr1, hip1, ash2, rik1, iws1, prp12, csn2, ago1, ani1, spt6, swi6, swd22, raf1,
prp10, lsd1, clr4, dri1, lsd2, clr6, csn1, hip3, cid12, raf2, nup132, prp39, cwf2, sal3, sgf73, snu4, asf1, ani2, set2, clr3, swd2, ddb1, grc3, ers1, sdc1,
nht1, prp16, abo1, epe1, crb3, cdc28, alm1, pir2, hip4, las1, rdp1, eri1, prp4, alp13, prp5, tas3, pst1, mit1, rpb1, cul4, mlo3, ssu72, sir2, cwf10, dis3,
clr2, swd3

Phenotype: increased centromeric transcript level
A cell phenotype observed in the vegetative growth phase of the life cycle in which RNAs transcribed from the centromeric region are present at greater levels than normal.
Identifier: FYPO:0004982
Synonyms: increased centromere transcript level; increased centromere-derived transcript level; increased centromeric transcript level during vegetative growth; increased level of centromeric transcripts
Parent terms: is a increased ncRNA level during vegetative growth
Child terms with annotated genes: increased centromeric outer repeat transcript level (68); increased cenH-derived RNA level (11); increased centromere central core transcript level (5); increased centromeric inner repeat transcript level (1)
